Organism: Mus musculus
Source: Alliance of Genome Resources curated wild-type expression
Aspect: anatomical structure

Genes expressed here (4):
- Gad1 (glutamate decarboxylase 1): (TS26, RNA in situ) PMID:22627282
- Lhx2 (LIM homeobox protein 2): (TS24, RNA in situ) PMID:11306624; (TS22, RNA in situ) PMID:11306624; 1 more
- Lhx9 (LIM homeobox protein 9): (TS24, RNA in situ) PMID:11306624; (TS22, RNA in situ) PMID:11306624
- Rxfp3 (relaxin family peptide receptor 3): (TS28, RNA in situ) PMID:15351514

Structure: peripeduncular nucleus
Identifier: EMAPA:37717
Parent terms: is a brain nucleus; part of prethalamus
